Pravastatin
Homo sapiens, Harmonizome dataset HMDB Metabolites of Enzymes

A carboxylic ester resulting from the formal condensation of (S)-2-methylbutyric acid with the hydroxy group adjacent to the ring junction of (3R,5R)-7-[(1S,2S,6S,8S,8aR)-6,8-dihydroxy-2-methyl-1,2,6,7,8,8a-hexahydronaphthalen-1-yl]-3,5-dihydroxyheptanoic acid. Derived from microbial transformation of mevastatin, pravastatin is a reversible inhibitor of 3-hydroxy-3-methylglutaryl-coenzyme A (HMG-CoA). The sodium salt is used for lowering cholesterol and preventing cardiovascular disease. It is one of the lower potency statins, but has the advantage of fewer side effects compared with lovastatin and simvastatin. (Chemical Entities of Biological Interest Ontology, CHEBI_63618)

Link: http://www.hmdb.ca/metabolites/HMDB05022
Set type: metabolite
Association: protein-metabolite associations by manual literature curation
Measurement: association by literature curation

Genes (6):
- CYP2C9 (cytochrome P450 family 2 subfamily C member 9)
- ABCC2 (ATP binding cassette subfamily C member 2)
- SLCO1B1 (solute carrier organic anion transporter family member 1B1)
- HMGCR (3-hydroxy-3-methylglutaryl-CoA reductase)
- RAC1 (Rac family small GTPase 1)
- PGGT1B (protein geranylgeranyltransferase type I subunit beta)
